Platelet, Blood
Mus musculus, CellMarker 2.0

Cell Ontology: CL:0000233
Papers: Transcriptional Heterogeneity and Lineage Commitment in Myeloid Progenitors. Cell 2015 (PMID 26627738) | A road map from single-cell transcriptome to patient classification for the immune response to trauma. JCI insight 2020 (PMID 33320841)
Tissue: Blood
Condition: normal

Marker genes (3):
- Itga2b (integrin alpha 2b): reported as CD41; experiment (PMID 26627738)
- Ly76 (lymphocyte antigen 76): experiment (PMID 26627738)
- Pf4 (platelet factor 4): experiment (PMID 33320841)
